GO0051425 ptb domain binding
Homo sapiens, miEAA, miRWalk GO mature

microRNAs (29):
- hsa-miR-155-5p
- hsa-miR-532-3p
- hsa-miR-130a-3p
- hsa-miR-15a-5p
- hsa-miR-101-3p
- hsa-miR-186-5p
- hsa-miR-106a-5p
- hsa-miR-26b-5p
- hsa-miR-1260b
- hsa-miR-17-5p
- hsa-miR-3620-3p
- hsa-miR-1914-5p
- hsa-miR-20a-5p
- hsa-miR-106b-5p
- hsa-miR-500a-5p
- hsa-miR-196a-5p
- hsa-miR-125a-3p
- hsa-miR-93-3p
- hsa-miR-520c-3p
- hsa-let-7d-5p
- hsa-miR-16-5p
- hsa-miR-1224-5p
- hsa-miR-34a-5p
- hsa-let-7a-5p
- hsa-miR-484
- hsa-miR-222-3p
- hsa-miR-328-3p
- hsa-miR-615-3p
- hsa-miR-423-3p
